Organism: Drosophila melanogaster
Source: Alliance of Genome Resources disease annotations
Evidence codes: IEA electronic annotation

Associated genes (1):
- Pyroxd1 (Pyridine nucleotide-disulfide oxidoreductase domain 1): implicated via orthology, IEA based on PYROXD1 (Hsa)

Disease: myofibrillar myopathy 8
A myofibrillar myopathy that is characterized by childhood onset of slowly progressive proximal muscle weakness and atrophy resulting in increased falls, gait problems, and difficulty running or climbing stairs, and has material basis in autosomal recessive inheritance of homozygous or compound heterozygous mutation in the PYROXD1 gene on chromosome 12p12.
Identifier: DOID:0080308
Synonyms: MFM8; PYROXD1-RELATED CONDITION
Parent terms: is a autosomal recessive disease; is a myofibrillar myopathy
